Organism: Canis lupus familiaris
Source: Gene Ontology annotations
Aspect: biological process
Evidence codes: IEA electronic annotation

Genes annotated directly (3):
- LHX1 (LIM homeobox 1): involved in, IEA
- GATA3 (GATA binding protein 3): involved in, IEA
- TGFB2 (transforming growth factor beta 2): involved in, IEA

Further genes annotated to more specific terms (2):
STRA6, NIPBL

GO term: uterus development
The reproductive developmental process whose specific outcome is the progression of the uterus over time, from its formation to the mature structure.
Identifier: GO:0060065
Parent terms: is a animal organ development; is a reproductive structure development
Child terms with annotated genes: uterine epithelium development (1); uterus morphogenesis (2)
